# negative regulation of synaptic transmission, cholinergic

Organism: Caenorhabditis elegans
Source: Gene Ontology annotations
Aspect: biological process
Evidence codes: IGI genetic interaction; IMP mutant phenotype; NAS non-traceable author statement

Any process that stops, prevents, or reduces the frequency, rate or extent of cholinergic synaptic transmission, the process of communication from a neuron to another neuron across a synapse using the neurotransmitter acetylcholine.

Genes annotated directly (5):
- gar-2 (G-protein coupled receptors family 1 profile domain-containing protein;Muscarinic acetylcholine receptor gar-2): involved in, IGI with goa-1 PMID:18614679; IMP PMID:18614679
- gbb-1 (G-protein coupled receptors family 3 profile domain-containing protein;Gamma-aminobutyric acid type B receptor subunit 1): involved in, IMP PMID:18614679; NAS PMID:18614679
- gbb-2 (Gamma-aminobutyric acid type B receptor subunit 2): involved in, IMP PMID:18614679; NAS PMID:18614679
- goa-1 (Guanine nucleotide-binding protein G(o) subunit alpha): involved in, IGI with gar-2 PMID:18614679; IMP PMID:18614679
- unc-122 (Olfactomedin-like domain-containing protein): involved in, IGI with unc-17 PMID:14999070; IGI with unc-25 PMID:14999070; IGI with unc-29 PMID:14999070; IGI with unc-38 PMID:14999070

Complexes and other annotated entities (1):
- GABA-B receptor complex: involved in, NAS PMID:18614679

Identifier: GO:0032223
Synonyms: down regulation of synaptic transmission, cholinergic; down-regulation of synaptic transmission, cholinergic; downregulation of synaptic transmission, cholinergic
Parent terms: is a regulation of synaptic transmission, cholinergic; is a negative regulation of synaptic transmission
Regulates: negatively regulates synaptic transmission, cholinergic
